microRNA set: neural plate development (GO:0001840)
Species: Mus musculus
Database: miEAA, GO Annotations indirect mature

microRNAs (13):
mmu-miR-124-5p mmu-miR-1264-3p mmu-miR-17-5p mmu-miR-185-5p mmu-miR-200a-3p mmu-miR-203-5p mmu-miR-26a-5p mmu-miR-324-3p mmu-miR-335-3p mmu-miR-434-3p mmu-miR-680 mmu-miR-690 mmu-miR-9-5p
